Lphn3
Mus musculus, miEAA, miRTarBase mature

microRNAs (3):
mmu-miR-340-5p, mmu-miR-9-5p, mmu-miR-7b-5p
